PD232509
Homo sapiens, Probes & Drugs

Targets (12):
- ALDH1A1 (aldehyde dehydrogenase 1 family member A1): biochemical pActivity 4.6
- BLM (BLM RecQ like helicase): biochemical pActivity 4.85
- FBXO3 (F-box protein 3): biochemical pActivity 6.25
- FFP: biochemical pActivity 4.3
- HPGD (15-hydroxyprostaglandin dehydrogenase): biochemical pActivity 4.9
- KMT2A (lysine methyltransferase 2A): biochemical pActivity 4.55
- MAPT (microtubule associated protein tau): biochemical pActivity 5.05
- MEN1 (menin 1): biochemical pActivity 4.55
- MITF (melanocyte inducing transcription factor): cellular pActivity 4.96
- NPSR1 (neuropeptide S receptor 1): biochemical pActivity 4.6
- TGR: biochemical pActivity 5.5
- XBP1 (X-box binding protein 1): biochemical pActivity 5.0
